Disease: hereditary diffuse gastric cancer
Species: Homo sapiens
Database: Rat Genome Database disease ontology annotations
Description: A diffuse gastric cancer that is characterized by characterized by the development of diffuse (signet ring cell) gastric cancer at a young age, associated with germline heterozygous mutations of CDH1, MAP3K6 and CTNNA1 genes.
Identifier: DOID:0080764
Synonyms: CDH1-RELATED DIFFUSE GASTRIC AND LOBULAR BREAST CANCER SYNDROME; DGLBC; DIFFUSE GASTRIC AND LOBULAR BREAST CANCER SYNDROME; familial diffuse gastric cancer; GASTRIC CANCER, FAMILIAL DIFFUSE BREAST CANCER, LOBULAR; HDGC
Parent terms: is a autosomal dominant disease; is a diffuse gastric cancer
Evidence codes: IAGP association of genotype and phenotype

Genes annotated directly (4):
- CDH1 (cadherin 1): IAGP from ClinVar; IAGP from OMIM; IAGP from ClinVar PMID:10072428; 46 more
- CTNNA1 (catenin alpha 1): IAGP from ClinVar; IAGP from ClinVar PMID:25741868; IAGP from ClinVar PMID:28492532
- LOC130059290: IAGP from ClinVar PMID:25741868
- KRAS (KRas proto-oncogene, GTPase): IAGP from ClinVar PMID:16474404
